cel-miR-2209b
Caenorhabditis elegans, TargetScan Worm 6.2

Method: predicted from conserved seed matches in 3' UTRs; 8mer sites are usually the strongest, then 7mer-m8 and 7mer-A1

Predicted targets with a conserved site (161):
aakg-3 abts-1 ador-1 ain-2 ajm-1 aka-1 aly-2 ape-1 apr-1 atfs-1 ATPase attf-4 B0198.3 B0491.6 bath-44 bet-2 C06G1.1 C16E9.2 C23F12.4 C30G12.1 C36B7.6 C37A5.11 C39D10.11 cca-1 CD4.1
ced-4 ceh-18 ceh-38 ckk-1 clik-1 cmt-1 D2023.1 ddr-2 dgn-1 dlat-1 dml-1 dnj-13 E01G6.2 E04F6.10 eef-1A.2 egl-21 egl-27 ent-2 epc-1 exp-1 F11A10.5 F13B12.6 F17C11.1 F41C3.2 F46G10.2
F46H5.3 F49E10.2 F53B1.9 F55H12.2 fibrulin-1D gdh-1 gld-1 glp-1 grl-20 gsp-2 gut-2 H43E16.1 hecd-1 hlh-11 hmg-1.2 hmr-1 hrpa-2 hum-4 igcm-2 igcm-4 ipp-5 irx-1 isw-1 K08D12.3 K10D3.4
kcc-2 kcnl-3 kin-2 kqt-1 let-70 lin-53 lin-59 lir-1 lmd-3 lpl-1 lpr-4 lsy-12 M03F4.6 M60.7 mbk-2 mca-3 miga-1 miz-1 moe-3 msi-1 myrf-2 N-methyltransferase nas-3 nck-1 nfki-1
nhr-154 nhr-49 npp-27 npp-6 nra-3 nssp-12 ooc-3 pap-1 pde-4 pdi-2 pek-1 pitp-1 plr-1 pold-1 pop-1 pup-2 R05G6.10 R07D5.2 R10D12.1 R53.4 rer-1 rga-6 rho-1 rsp-1 sca-1
ser-5 skn-1 slc-17.7 smg-3 sqt-3 swt-3 swt-5 T01G9.1 T06F4.1 T10H10.2 T12E12.6 T23F2.5 T25F10.3 tag-294 tax-6 timm-17B.1 tlp-1 tpa-1 unc-32 unc-78 unc-94 vab-3 vha-2 W03F8.4 W05H9.3
wrt-1 xpo-2 Y32F6B.1 Y43F4A.4 Y46G5A.29 Y65B4A.2 Y73E7A.8 ZC21.9 ZC455.1 ZK180.6 ZK84.1
